# Fatty acyl-CoA Hydrolase Activity (GO:0047617)

Organism: Homo sapiens
Source: Enrichr library GO Molecular Function 2026
Set type: genes annotated to a Gene Ontology molecular function
Resource: http://www.geneontology.org/

Genes (24):
DESI2, ABCD2, HADHA, ACOT4, ACOT6, ACOT11, ABCD3, DESI1, THEM4, BAAT, ACOT9, ACSBG2, PPT2, ACOT8, ACOT7, ACOT1, PLA2G6, MBLAC2, THEM5, ABCD1, ACOT13, ACOT2, ACAA2, CLN5
